Human papillomavirus 142 replication protein (gene: E1)
Homo sapiens, Enrichr library Virus-Host PPI P-HIPSTer 2020

Set type: human proteins that interact, or are predicted to interact, with a virus or viral protein
Resource: http://phipster.org/

Genes (31):
ATM BRCA1 ELAVL1 ESR1 GRB2 NPM1 PRPF40A RAD23B RB1 RBL1 RBL2 SFN SIRT1 SQSTM1 SRC STAT1 STAT3 SUMO1 TAP2 TERF1 TERF2 TK1 TRIM28 VCAM1 VCP
YWHAB YWHAE YWHAG YWHAH YWHAQ YWHAZ
